Organism: Mus musculus
Source: CellMarker 2.0
Tissue: Spinal cord
Condition: normal

Marker genes (2):
- Klf4 (Kruppel-like transcription factor 4 (gut)): experiment (PMID 31501413)
- Pax6 (paired box 6): experiment (PMID 31501413)

Cell type: Neural progenitor, Spinal cord
Papers: Direct neuronal reprogramming of olfactory ensheathing cells for CNS repair. Cell death & disease 2019 (PMID 31501413)
